Organism: Mus musculus
Source: Gene Ontology annotations
Aspect: biological process
Evidence codes: IBA biological aspect of ancestor; IEA electronic annotation; IMP mutant phenotype; ISO sequence orthology; ISS sequence or structural similarity; NAS non-traceable author statement

Genes annotated directly (15):
- Mfsd8 (major facilitator superfamily domain containing 8): acts upstream of or within, IMP PMID:29514215
- Rptor (regulatory associated protein of MTOR, complex 1): acts upstream of or within, IMP (occurs in chondrocyte) PMID:28872463; ISO | involved in, IMP PMID:27879318; IMP PMID:32912901; ISS; IBA; 2 more
- Lamtor1 (late endosomal/lysosomal adaptor, MAPK and MTOR activator 1): acts upstream of or within, ISO | involved in, NAS PMID:22980980
- Mtor (mechanistic target of rapamycin kinase): acts upstream of or within, ISO; ISO PMID:31915252 | involved in, ISS; IBA; IEA; ISO
- Lamtor5 (late endosomal/lysosomal adaptor, MAPK and MTOR activator 5): involved in, NAS PMID:22980980
- Lamtor3 (late endosomal/lysosomal adaptor, MAPK and MTOR activator 3): involved in, NAS PMID:22980980
- Card11 (caspase recruitment domain family, member 11): involved in, ISS; IEA; ISO
- Gpr180 (G protein-coupled receptor 180): acts upstream of or within, IMP PMID:36726016
- Mlst8 (MTOR associated protein, LST8 homolog (S. cerevisiae)): involved in, IEA; ISO
- Gusb (glucuronidase, beta): acts upstream of or within, IMP (occurs in chondrocyte) PMID:28872463
- Larp1 (La ribonucleoprotein 1, translational regulator): involved in, ISS; IEA; ISO
- Ppdpf (pancreatic progenitor cell differentiation and proliferation factor): acts upstream of or within, IMP PMID:34031390
- Rps6kb1 (ribosomal protein S6 kinase B1): acts upstream of or within, ISO; ISO PMID:31915252 | involved in, IBA
- Lamtor2 (late endosomal/lysosomal adaptor, MAPK and MTOR activator 2): involved in, NAS PMID:22980980
- Lamtor4 (late endosomal/lysosomal adaptor, MAPK and MTOR activator 4): involved in, NAS PMID:22980980

Genes annotated directly: acts upstream of or within, ISO (47):
Akt1, Akt1s1, Atxn3, Btrc, Csnk1a1, Cul1, Depdc5, Deptor, Ep300, Flcn, Fnip1, Gpr155, Ins1, Ins2, Mapk3, Mat2a, Nlk, Nprl2, Ogt, Otub1, Otud7b, Peli1, Prkaa1, Prkaa2, Prkaca,
Prkacb, Prmt1, Rbx1, Rheb, Rnf152, Rraga, Rragc, Samtor, Src, Srms, Syk, Tbk1, Traf2, Tsc1, Tsc2, Ube2d1, Ube2w, Usp4, Usp7, Wdr24, Ywhag, Ywhaz

Genes annotated directly: involved in, IBA (7):
Rps6ka1, Rps6ka4, Rps6kb2, Rps6ka6, Rps6ka2, Rps6ka3, Rps6ka5

Complexes and other annotated entities (1):
- Ragulator complex: involved in, NAS PMID:22980980

GO term: TORC1 signaling
A series of intracellular molecular signals mediated by TORC1; TOR (target of rapamycin) in complex with at least Raptor (regulatory-associated protein of TOR), or orthologs of, and other signaling components.
Identifier: GO:0038202
Synonyms: TORC1 signal transduction
Parent terms: is a TOR signaling
